Organism: Sus scrofa
Source: Gene Ontology annotations
Aspect: biological process
Evidence codes: IEA electronic annotation

Genes annotated directly (2):
- EDN1 (endothelin 1): involved in, IEA
- EXOC3L1 (exocyst complex component 3 like 1): involved in, IEA

Further genes annotated to more specific terms (18):
ADCYAP1 CPLX1 CPLX3 FAM3B FSHB FSHR HNF1A HNF1B MAFA PTPRN PTPRN2 RAB11FIP2 RAB1A RAB3A SLC30A8 SNAPIN SNX19 VIP

GO term: peptide hormone secretion
The regulated release of a peptide hormone from a cell.
Identifier: GO:0030072
Parent terms: is a peptide secretion; is a hormone secretion; is a nitrogen compound transport
Child terms with annotated genes: insulin secretion (16); growth hormone secretion (1); prolactin secretion (1)
